# AGUGCCG

Organism: Homo sapiens
Source: miEAA, miRBase Seed family mature

microRNAs (1):
hsa-miR-371a-3p
